myocardium
Danio rerio, FishEnrichr library Phenotype GeneRIF Predicted zscore

Set type: genes predicted for the term from their co-expression with genes already linked to it

Genes (96):
- acvrl1 (activin A receptor like type 1)
- akt2 (AKT serine/threonine kinase 2)
- alcama (activated leukocyte cell adhesion molecule a)
- amotl2a (angiomotin like 2a)
- angptl2b (angiopoietin like 2b)
- bmp10 (bone morphogenetic protein 10)
- cav1 (caveolin 1)
- cdh2 (cadherin 2, type 1, N-cadherin (neuronal))
- cdh5 (cadherin 5)
- cdon (cell adhesion associated, oncogene regulated)
- cemip2 (cell migration inducing hyaluronidase 2)
- cmlc1 (cardiac myosin light chain-1)
- col18a1a (collagen type XVIII alpha 1 chain a)
- creb3l2 (cAMP responsive element binding protein 3 like 2)
- cxcl12b (C-X-C motif chemokine ligand 12b)
- dtnba (dystrobrevin, beta a)
- dusp6 (dual specificity phosphatase 6)
- ednraa (endothelin receptor type Aa)
- efemp2a (EGF-like fibulin extracellular matrix protein 2a)
- efnb2b (ephrin B2b)
- ephb4a (eph receptor B4a)
- ephb4b (eph receptor B4b)
- fbn3 (fibrillin 3)
- fgf3 (fibroblast growth factor 3)
- flncb (filamin C, gamma b (actin binding protein 280))
- foxc1a (forkhead box C1a)
- foxc1b (forkhead box C1b)
- frem1b (Fras1 related extracellular matrix 1b)
- fzd2 (frizzled class receptor 2)
- gas6 (growth arrest specific 6)
- gata5 (GATA binding protein 5)
- gata6 (GATA binding protein 6)
- gli2a (GLI family zinc finger 2a)
- gli2b (GLI family zinc finger 2b)
- gpib (glucose-6-phosphate isomerase b)
- greb1 (growth regulating estrogen receptor binding 1)
- hmcn2 (hemicentin 2)
- hspb11 (heat shock protein, alpha-crystallin-related, b11)
- hspb7 (heat shock protein family B (small) member 7)
- igf2bp1 (insulin like growth factor 2 mRNA binding protein 1)
- il6st (interleukin 6 cytokine family signal transduce)
- itgb1a (integrin subunit beta 1a)
- jam3b (junctional adhesion molecule 3b)
- kcnh6a (potassium voltage-gated channel subfamily H member 6a)
- kdm6ba (lysine demethylase 6Ba)
- kdr (kinase insert domain receptor (a type III receptor tyrosine kinase))
- krt8 (keratin 8)
- lama1 (laminin subunit alpha 1)
- lama5 (laminin subunit alpha 5)
- lamb1a (laminin subunit beta 1a)
- lrrc39 (leucine rich repeat containing 39)
- macf1a (microtubule actin crosslinking factor 1a)
- mcamb (melanoma cell adhesion molecule b)
- mef2ca (myocyte enhancer factor 2ca)
- meis1b (Meis homeobox 1 b)
- meox1 (mesenchyme homeobox 1)
- mmp15b (matrix metallopeptidase 15b)
- msrb3 (methionine sulfoxide reductase B3)
- mvp (major vault protein)
- myh10 (myosin, heavy chain 10, non-muscle)
- mylk3 (myosin light chain kinase 3)
- myo18ab (myosin XVIIIA b)
- myo1cb (myosin Ic, paralog b)
- naca (nascent polypeptide associated complex subunit alpha)
- net1 (neuroepithelial cell transforming 1)
- notch1b (notch receptor 1b)
- notch3 (notch receptor 3)
- nppa (natriuretic peptide A)
- nppb (natriuretic peptide B)
- pdgfra (platelet-derived growth factor receptor, alpha polypeptide)
- plod1a (procollagen-lysine, 2-oxoglutarate 5-dioxygenase 1a)
- popdc2 (popeye domain cAMP effector 2)
- ppp2r3a (protein phosphatase 2, regulatory subunit B'', alpha)
- ptch2 (patched 2)
- rnf207b (ring finger protein 207b)
- rock2a (rho-associated, coiled-coil containing protein kinase 2a)
- rpl22 (ribosomal protein L22)
- rpl36 (ribosomal protein L36)
- sec31a (SEC31 homolog A, COPII coat complex component)
- slit3 (slit homolog 3 (Drosophila))
- smad1 (SMAD family member 1)
- smo (smoothened, frizzled class receptor)
- socs3a (suppressor of cytokine signaling 3a)
- spry4 (sprouty homolog 4 (Drosophila))
- sulf1 (sulfatase 1)
- tbx20 (T-box transcription factor 20)
- tgfb2 (transforming growth factor, beta 2)
- tgfb3 (transforming growth factor, beta 3)
- tnnt2a (troponin T type 2a (cardiac))
- unc45b (unc-45 myosin chaperone B)
- vclb (vinculin b)
- vgll4b (vestigial-like family member 4b)
- wls (Wnt ligand secretion mediator)
- wnt5b (wingless-type MMTV integration site family, member 5b)
- yap1 (Yes1 associated transcriptional regulator)
- zeb1b (zinc finger E-box binding homeobox 1b)
